Set: PMC7575087-pgen.1009097.s009.xlsx-NOT SW Induced Enriched motifs-Central TF NR4A2
Species: Homo sapiens
Database: Enrichr library Rummagene transcription factors
Study: PMC7575087
Set type: gene sets mined from supplementary tables of open-access papers
Resource: https://rummagene.com/

Genes (96):
- ATF1 (activating transcription factor 1)
- ATOH1 (atonal bHLH transcription factor 1)
- ATP6AP1 (ATPase H+ transporting accessory protein 1)
- BARHL2 (BarH like homeobox 2)
- BCL6B (BCL6B transcription repressor)
- BHLHE40 (basic helix-loop-helix family member e40)
- CEBPB (CCAAT enhancer binding protein beta)
- CEBPD (CCAAT enhancer binding protein delta)
- DEAF1 (DEAF1 transcription factor)
- DMRT3 (doublesex and mab-3 related transcription factor 3)
- DMRTC2 (DMRT like family C2)
- E2F1 (E2F transcription factor 1)
- EGR1 (early growth response 1)
- FOXK1 (forkhead box K1)
- FOXL1 (forkhead box L1)
- FOXN1 (forkhead box N1)
- GATA1 (GATA binding protein 1)
- GCM2 (GCM transcription factor 2)
- GMEB1 (glucocorticoid modulatory element binding protein 1)
- GMEB2 (glucocorticoid modulatory element binding protein 2)
- GTF2B (general transcription factor IIB)
- HES2 (hes family bHLH transcription factor 2)
- HES5 (hes family bHLH transcription factor 5)
- IRF9 (interferon regulatory factor 9)
- IRX5 (iroquois homeobox 5)
- LHX3 (LIM homeobox 3)
- MAFF (MAF bZIP transcription factor F)
- NEUROD1 (neuronal differentiation 1)
- NFATC1 (nuclear factor of activated T cells 1)
- NFATC2 (nuclear factor of activated T cells 2)
- NFIA (nuclear factor I A)
- NFYB (nuclear transcription factor Y subunit beta)
- NKX2-6 (NK2 homeobox 6)
- NR2E1 (nuclear receptor subfamily 2 group E member 1)
- OTX1 (orthodenticle homeobox 1)
- PAX3 (paired box 3)
- PAX5 (paired box 5)
- PODXL2 (podocalyxin like 2)
- POU1F1 (POU class 1 homeobox 1)
- POU2F3 (POU class 2 homeobox 3)
- POU5F1 (POU class 5 homeobox 1)
- POU5F1B (POU class 5 homeobox 1B)
- PRDM15 (PR/SET domain 15)
- RARA (retinoic acid receptor alpha)
- RORC (RAR related orphan receptor C)
- RUNX1 (RUNX family transcription factor 1)
- SHOX2 (SHOX homeobox 2)
- SIX6 (SIX homeobox 6)
- SOX17 (SRY-box transcription factor 17)
- SP2 (Sp2 transcription factor)
- SP4 (Sp4 transcription factor)
- SPIB (Spi-B transcription factor)
- SRF (serum response factor)
- SRY (sex determining region Y)
- TBX20 (T-box transcription factor 20)
- TCF3 (transcription factor 3)
- TCFL5 (transcription factor like 5)
- TFCP2 (transcription factor CP2)
- TP53 (tumor protein p53)
- TTK (TTK protein kinase)
- USF2 (upstream transcription factor 2, c-fos interacting)
- VDR (vitamin D receptor)
- VSX1 (visual system homeobox 1)
- YBX1 (Y-box binding protein 1)
- ZBTB14 (zinc finger and BTB domain containing 14)
- ZBTB20 (zinc finger and BTB domain containing 20)
- ZBTB26 (zinc finger and BTB domain containing 26)
- ZFP3 (ZFP3 zinc finger protein)
- ZKSCAN3 (zinc finger with KRAB and SCAN domains 3)
- ZKSCAN4 (zinc finger with KRAB and SCAN domains 4)
- ZNF107 (zinc finger protein 107)
- ZNF121 (zinc finger protein 121)
- ZNF160 (zinc finger protein 160)
- ZNF180 (zinc finger protein 180)
- ZNF208 (zinc finger protein 208)
- ZNF236 (zinc finger protein 236)
- ZNF250 (zinc finger protein 250)
- ZNF260 (zinc finger protein 260)
- ZNF280B (zinc finger protein 280B)
- ZNF347 (zinc finger protein 347)
- ZNF354A (zinc finger protein 354A)
- ZNF408 (zinc finger protein 408)
- ZNF410 (zinc finger protein 410)
- ZNF414 (zinc finger protein 414)
- ZNF429 (zinc finger protein 429)
- ZNF483 (zinc finger protein 483)
- ZNF605 (zinc finger protein 605)
- ZNF665 (zinc finger protein 665)
- ZNF691 (zinc finger protein 691)
- ZNF729 (zinc finger protein 729)
- ZNF787 (zinc finger protein 787)
- ZNF846 (zinc finger protein 846)
- ZNF880 (zinc finger protein 880)
- ZNF91 (zinc finger protein 91)
- ZNF99 (zinc finger protein 99)
- ZSCAN10 (zinc finger and SCAN domain containing 10)
